Organism: Homo sapiens
Source: miEAA, miRWalk GO mature

microRNAs (47):
hsa-miR-1-3p, hsa-miR-1229-3p, hsa-miR-124-3p, hsa-miR-1256, hsa-miR-126-3p, hsa-miR-130b-3p, hsa-miR-132-3p, hsa-miR-138-5p, hsa-miR-141-3p, hsa-miR-145-5p, hsa-miR-148b-3p, hsa-miR-155-5p, hsa-miR-15a-5p, hsa-miR-16-5p, hsa-miR-17-3p, hsa-miR-17-5p, hsa-miR-183-5p, hsa-miR-192-5p, hsa-miR-194-5p, hsa-miR-196a-5p, hsa-miR-200a-3p, hsa-miR-200b-3p, hsa-miR-200c-3p, hsa-miR-204-5p, hsa-miR-21-5p,
hsa-miR-215-5p, hsa-miR-221-3p, hsa-miR-222-3p, hsa-miR-26b-5p, hsa-miR-27b-5p, hsa-miR-296-3p, hsa-miR-30a-5p, hsa-miR-30c-5p, hsa-mir-31, hsa-miR-31-5p, hsa-miR-335-5p, hsa-miR-342-3p, hsa-miR-375-3p, hsa-miR-429, hsa-miR-484, hsa-miR-615-3p, hsa-miR-661, hsa-miR-877-3p, hsa-miR-92a-3p, hsa-miR-92b-3p, hsa-miR-93-5p, hsa-miR-98-5p

microRNA set: GO0007157 heterophilic cell cell adhesion
